Gene set: RBM8A
Species: Homo sapiens
Database: Harmonizome dataset Pathway Commons Protein-Protein Interactions
Description: RNA binding motif protein 8A. This gene encodes a protein with a conserved RNA-binding motif. The protein is found predominantly in the nucleus, although it is also present in the cytoplasm. It is preferentially associated with mRNAs produced by splicing, including both nuclear mRNAs and newly exported cytoplasmic mRNAs. It is thought that the protein remains associated with spliced mRNAs as a tag to indicate where introns had been present, thus coupling pre- and post-mRNA splicing events. Previously, it was thought that two genes encode this protein, RBM8A and RBM8B; it is now thought that the RBM8B locus is a pseudogene. There are two alternate translation start codons with this gene, which result in two forms of the protein. An allele mutation and a low-frequency noncoding single-nucleotide polymorphism (SNP) in this gene cause thrombocytopenia-absent radius (TAR) syndrome. [provided by RefSeq, Jul 2013] (NCBI Entrez Gene Database, 9939)
Link: http://www.ncbi.nlm.nih.gov/gene/9939
Set type: interacting protein
Association: protein-protein associations from low-throughput or high-throughput protein-protein interaction data
Measurement: association by data aggregation

Genes (285):
LUC7L3 CPSF6 AGGF1 RPL4 CDC40 TJP2 CWC15 HBB POLR2E SMG7 EIF4A3 RALY RBM45 CS SMG9 KRT16 CHM NUP210 RUVBL1 SNRPD3 NUP160 HSP90B1 ATE1 TRA2B SNRPA
SRPK2 RPS3 UTRN USP21 SRPK1 SPTBN1 RPL28 MARK2 LSM2 PPP6R3 SNRNP40 PRIM1 SNRNP200 USP48 XAB2 HNRNPA1 RPL11 CDC5L ZFP36L1 UPF3B CRNKL1 SF3B2 PRPF19 NUP153 NCBP2
YBX1 FAF1 HNRNPM RPL26 DDX50 MPST IPO13 PPIG RBM14 KRT1 SRSF3 RPL24 SMG5 SF3B1 PCBP1 RPL19 BEND3 DPH1 NXF1 H2BC7 HNRNPF SLU7 RANBP2 RPL3 WDR75
CCDC9 CWC22 RNPS1 PRMT1 SRSF4 NUDT21 ARMC8 DGCR8 CLASRP RPL7 UPF1 SRPK3 UBC TRA2A NUP85 TARDBP RPL8 SNRNP70 EFTUD2 HSPA1B PYM1 DIDO1 RPS11 RUVBL2 NUP58
RPS8 RPS6 CASC3 NUP43 DHX9 BCAS2 USP20 EEF2 HNRNPU RPL7A DDX46 DDX3X U2AF1 RPL26L1 BCLAF1 LUC7L UPF3A POM121 SRSF9 PRKD2 UCHL1 POLR3H SCAF1 MAGOH H2AC1
WDR24 ALYREF HNRNPCL1 POLA1 TFCP2L1 SRRM1 MAGED4 UPF2 NOP2 H1-2 KRT14 SMU1 RPS9 RBMX NUP214 DDX19B SON SF3A2 RNF2 RBM39 NUP188 MARK3 H3-4 SRRM2 RPL15
TTI1 ANKRD28 SLC25A5 GSPT1 FUCA1 HNRNPH1 MARK1 NUP155 POLA2 SNRPD1 SRSF7 MATR3 RPL10 FMR1 ZC3H14 PABPC1 RPL21 SMG1 STAT3 RPL17 RPL18 PABPC4 RPL13A CIAPIN1 MAGOHB
YBX3 NUP50 DDX17 SRSF12 PNN PRKCI NUP35 NUP133 ZC3H11A LUC7L2 SLIRP PPIB POLR3A POLR3B FYTTD1 DHX38 PSMB1 THRAP3 NUP37 SRSF2 NCBP1 DHX15 COPS8 TUBA1B SF3A3
SEH1L NUP54 PRIM2 AQR UNC119B NUP88 PGAM5 RPS24 WDR59 VIM RAD23B HNRNPC TJP1 ACIN1 NUP42 RPS16 ALMS1 H2AC7 SRSF1 SRSF10 ILF3 PRPF8 DDX21 PLRG1 SNRPC
NUP93 SUZ12 COPS6 IKBKE SART1 KRT9 AAAS U2AF2 SNRPB POLR3E MAP1B RPL6 POLDIP3 H4C6 SF3B3 C1orf35 APP NUP62 ETF1 NUP107 RAE1 FBXO25 TOE1 HNRNPH2 SRSF6
MCM7 PRKD3 TPR ZC3H13 ILF2 RBBP6 DHX8 PABIR2 MYCBP2 IKBKG WDR26 CHTOP RBM22 ERH DROSHA SUMO2 DDX39B SRSF8 SEPHS2 SMG8 DDX39A SF3A1 SAP18 YTHDC1 SNRPF
PPIE UFD1 MIOS RPSA NUP98 PRP4K SNW1 RPL13 PRKN NUP205
